Organism: Arabidopsis thaliana
Source: Gene Ontology annotations
Aspect: biological process
Evidence codes: IMP mutant phenotype

Genes annotated directly (2):
- AT5G67540 (Arabinanase/levansucrase/invertase): acts upstream of or within, IMP PMID:32493777
- AT3G49880 (glycosyl hydrolase family protein 43): acts upstream of or within, IMP PMID:32493777

GO term: classical arabinogalactan protein metabolic process
The chemical reactions and pathways involving a cell wall arabinogalactan II glycoprotein, which is composed of a group of core protein containing Hyp, Ala, Ser, Thr and Gly as the major amino acid constituents, and the C-terminus is GPI anchored.
Identifier: GO:0010406
Synonyms: classical-arabinogalactan protein metabolism
Parent terms: is a arabinogalactan protein metabolic process
